Gene list: cell adhesion mediated by integrin (GO:0033627)
Species: Danio rerio
Database: FishEnrichr library GO Biological Process GeneRIF
Set type: genes linked to the term through PubMed papers that mention both

Genes (13):
192346, fn1a, gpc4, itga5, itgb1a, klf2a, klf2b, prickle1a, ptk2ab, pxna, sdc4, vcla, vclb
